Organism: Homo sapiens
Source: miEAA, miRTarBase mature

microRNAs (26):
- hsa-miR-6512-3p
- hsa-miR-215-5p
- hsa-miR-19a-3p
- hsa-miR-1228-3p
- hsa-miR-10b-5p
- hsa-miR-6727-3p
- hsa-miR-27b-5p
- hsa-miR-508-5p
- hsa-miR-6720-5p
- hsa-miR-125a-3p
- hsa-miR-6849-3p
- hsa-miR-759
- hsa-miR-5586-3p
- hsa-miR-877-3p
- hsa-miR-4797-5p
- hsa-miR-424-3p
- hsa-miR-3692-3p
- hsa-miR-3690
- hsa-miR-19b-3p
- hsa-miR-4638-3p
- hsa-miR-192-5p
- hsa-miR-7703
- hsa-miR-10a-5p
- hsa-miR-4793-3p
- hsa-miR-3116
- hsa-miR-4722-3p

microRNA set: ARFGEF1
